Organism: Homo sapiens
Source: Probes & Drugs

Targets (6):
- GABRA1 (gamma-aminobutyric acid type A receptor subunit alpha1): cellular pActivity 6.9
- GABRA5 (gamma-aminobutyric acid type A receptor subunit alpha5): cellular pActivity 6.03
- GABRG2 (gamma-aminobutyric acid type A receptor subunit gamma2): cellular pActivity 6.9
- GABRB3 (gamma-aminobutyric acid type A receptor subunit beta3): cellular pActivity 6.03
- GABRB2 (gamma-aminobutyric acid type A receptor subunit beta2): cellular pActivity 6.9
- GABRA2 (gamma-aminobutyric acid type A receptor subunit alpha2): cellular pActivity 6.26

Compound: PD093200
